PIK3CA (phosphatidylinositol-4,5-bisphosphate 3-kinase catalytic subunit alpha)
Homo sapiens, KEA3, Cheng.PPI library

Content: binding partners compiled by Cheng and colleagues

Interacting proteins (51):
ADAP1, AMBP, APLP2, APPL1, ARHGEF1, ATP5IF1, ATR, ATRX, CBL, DDX5, DGKZ, DNAJB6, ERBB3, FASLG, FTL, GABRB1, GNAQ, GRIN2B, GSN, HRAS, IL3, IRS1, IRS2, IRS4, ITIH1,
LCK, MRAS, NEDD9, NHERF1, NHERF2, NOTCH1, NRAS, PDGFRB, PIK3R1, PIK3R2, PIK3R3, PRKCD, RASD2, RASGRP3, RPS20, RPS6KB1, SGK1, SH3KBP1, SQSTM1, TICAM1, TNFRSF1A, UBTF, UFD1, VARS2, WDR5,
YWHAH
